Organism: Homo sapiens
Source: KEA3, PTMsigDB library
Content: substrates from PTMsigDB

Substrates (5):
- ACTR2 (actin related protein 2)
- NFKB2 (nuclear factor kappa B subunit 2)
- IKBKB (inhibitor of nuclear factor kappa B kinase subunit beta)
- CHUK (component of inhibitor of nuclear factor kappa B kinase complex)
- NFKBIA (NFKB inhibitor alpha)

Kinase: MAP3K14 (mitogen-activated protein kinase kinase kinase 14)
